choline metabolic process
Bos taurus, Gene Ontology annotations

The chemical reactions and pathways involving choline (2-hydroxyethyltrimethylammonium), an amino alcohol that occurs widely in living organisms as a constituent of certain types of phospholipids and in the neurotransmitter acetylcholine.

Identifier: GO:0019695
Synonyms: choline metabolism
Parent terms: is a metabolic process
Aspect: biological process
Evidence codes: IBA biological aspect of ancestor; IEA electronic annotation; ISS sequence or structural similarity

Genes annotated directly (4):
- ENPP6 (ectonucleotide pyrophosphatase/phosphodiesterase 6): involved in, ISS; IBA; IEA
- ACHE (acetylcholinesterase): involved in, IBA
- BCHE (butyrylcholinesterase): involved in, IBA
- DMGDH (dimethylglycine dehydrogenase): involved in, IEA
